Organism: Mus musculus
Source: miEAA, NPInter mature

microRNAs (8):
mmu-miR-130b-3p mmu-miR-301a-3p mmu-miR-301b-3p mmu-miR-33-5p mmu-miR-6341 mmu-miR-6382 mmu-miR-6389 mmu-miR-721

microRNA set: NONMMUG019292
